# RPL10

Organism: Homo sapiens
Source: miEAA, NPInter precursor

microRNAs (2):
hsa-mir-107, hsa-mir-6838
